# tetrodotoxin

Organism: Homo sapiens
Source: Harmonizome dataset GeneRIF Biological Term Annotations
Set type: biological term
Association: gene-biological term associations from literature-supported statements describing functions of genes
Measurement: association by literature curation

A quinazoline alkaloid that is a marine toxin isolated from fish such as puffer fish. It has been shown to exhibit potential neutotoxicity due to its ability to block voltage-gated sodium channels. (Chemical Entities of Biological Interest Ontology, CHEBI_9506)

Genes (8):
CACNA1G, TACR1, SP1, NPY4R, CACNA1I, SCN4A, SCN1B, CACNA1H
